Brugada syndrome 2
Caenorhabditis elegans, Alliance of Genome Resources disease annotations

A Brugada syndrome that has material basis in heterozygous mutation in the GPD1L gene on chromosome 3p22.

Identifier: DOID:0110219
Synonyms: BRGDA2; GPD1L-RELATED CONDITION
Parent terms: is a Brugada syndrome
Evidence codes: IEA electronic annotation

Associated genes (2):
- gpdh-2 (Glycerol-3-phosphate dehydrogenase;putative glycerol-3-phosphate dehydrogenase 2): implicated via orthology, IEA based on GPD1L (Hsa)
- gpdh-1 (Glycerol-3-phosphate dehydrogenase): implicated via orthology, IEA based on GPD1L (Hsa)
